# Myxofibroma

Organism: Homo sapiens
Source: DisGeNET, all sources
Class: Neoplastic Process

Score 0.3 or more (2):
- GRM1 (glutamate metabotropic receptor 1)
- ANTXR2 (ANTXR cell adhesion molecule 2)

Score below 0.1, mostly text-mined (5):
ACTB, GLI1, PTCH1, SMO, MALAT1

UMLS: C0205766
